Organism: Mus musculus
Source: miEAA, miRWalk GO mature

microRNAs (1):
- mmu-miR-340-5p

microRNA set: GO0050672 negative regulation of lymphocyte proliferation
